# MP_ABNORMAL_OLFACTORY_BULB_LAYER_MORPHOLOGY

Organism: Mus musculus
Source: MSigDB 2026.2.Mm, Mammalian Phenotype Ontology

any structural anomaly of the laminar structure of the forebrain region that coordinates neuronal signaling involved in the perception of smell

Members (23):
Agtpbp1 Apc2 Ccdc88a Cnga3 Dab1 Dlx5 Gucy2d Hcn4 Igf1 Kifbp Kirrel2 Kirrel3 Ndufs4 Nmnat2 Pink1 Plxnb2 Pten Reln Rora Sh2d3c Tbr1 Tshz1 Zeb1

Exact source: MP:0009946
